Organism: Homo sapiens
Source: Harmonizome dataset TargetScan Predicted Conserved microRNA Targets
Set type: microRNA
Association: target gene-microRNA associations predicted using conserved miRNA seed sequences
Measurement: association by computational motif search

Genes (284):
LPL, PLIN1, UBE2D3, RHBDF1, PLEKHA1, ATRNL1, GPR137C, CYB561, MTMR4, DOCK7, PTPRO, SEMA6D, SRSF6, TIMP2, ING3, N4BP2, UBXN1, CHST14, CCDC92, RAP1B, MGAT1, TUSC1, ZFYVE1, PGK1, SOX5,
RIMS1, CCND3, HEXIM1, ABCD2, POGZ, CXCR4, QPRT, YWHAZ, POLH, WWC2, CLSTN2, TCF19, PANK1, GUCA1B, ZFHX3, LSAMP, SYT2, MICAL3, JPH2, MYPN, STAM, IQSEC2, DGKG, DYRK2, MGA,
FBXW7, JAK1, GPR84, HNRNPUL2, CCDC69, PAK5, SHANK2, AQP2, DMXL2, LIN28A, ARHGAP20, TGFBR3, TFAP2B, SPTLC2, DCAF7, STMN4, PDE3B, AADACL3, CSNK2A1, FAM13A, MCL1, SLITRK2, ZFR, MRPS18B, MYCBP2,
ZCCHC3, WIZ, DHX33, TMEM135, RGS6, SLC17A7, PAG1, LRP5L, ELMO2, LAMC2, DUSP7, HMGB3, ATP2B1, ING5, C1GALT1, ADGRD1, ZNF304, SGSM2, GPR153, MAP2, SLC35E4, SCN1B, P4HB, GRN, LRP8,
ZRANB1, CYYR1, WTAP, DTX3L, ESYT2, AKT1S1, MARCKSL1, ZDHHC14, PLP2, GDPD5, IL10, MEAF6, ZDHHC7, MFAP3, NSF, RAPGEF5, TBC1D22B, CNR1, ORAI3, ANKIB1, CYSTM1, IGF1R, PKN2, U2AF2, EIF4EBP2,
PPFIBP2, EIF5A2, CNOT1, NR3C1, C22orf23, BLTP3A, CDC42BPA, PCDHGA10, RIMKLA, PCDHGC4, PCDHGA3, PCDHGA2, PCDHGB2, PCDHGB1, PCDHGB6, PCDHGB5, PCDHGA6, PCDHGC3, PCDHGA8, PCDHGB4, PCDHGC5, PCDHGA11, PCDHGA9, PCDHGB7, HOXC11,
PCDHGA12, PCDHGA5, PCDHGA4, PCDHGA7, PCDHGA1, PCDHGB3, DNAJC14, MIMS2, LRP6, TSHZ2, RAB3B, ARF3, DENR, RAB3IL1, SELENOH, JAM3, CEMIP, TNRC6A, SDC3, CUX1, CNBP, PHF24, FAM168B, FBXO41, NAA50,
PIK3R3, MGAT3, AQP1, SETD1A, BAGE2, BAGE4, BAGE5, BAGE3, TNRC6C, ABHD14B, SH3BP5L, KCNH8, SEMA4B, ACOT7, ZFTA, CEP350, MNMIP1, PPIP5K1, HMGCR, DIP2B, SIDT2, PCNX3, HTRA1, SLC31A1, NUDT8,
GPR65, NAA25, SLC2A4, UACA, BCKDHB, OSR1, GNAZ, NFAT5, ARFIP2, ZKSCAN1, FOXN3, ATP1B2, CYTH3, STK24, SPHK2, PPP6R3, TSPAN3, TNS4, SUV39H2, TFRC, KLHL31, SSR3, FOXP4, MKLN1, PSD3,
TBX6, PLCB3, KCTD13, RIMKLB, GPR107, SNX27, KLF12, PPARGC1B, ESRRA, RANBP10, AKNA, IGF1, PGRMC2, ABCF2, BACH1, SOX4, FAXC, RNF157, TMEM120B, TET3, CBFA2T2, C2orf69, SLC12A6, PPP2R5C, MMP24,
ST3GAL1, FOXP2, MAP4K4, TANC2, GNAT1, BEND4, ZNF747, PITPNM2, DDX3X, TAOK1, TMOD1, CREB1, TMEM178B, GLIPR2, AK4, RORA, CPLX2, ATXN3, RAB11FIP5, WASF2, TP53INP1, PPARA, RPS6KA3, ST8SIA3, LRATD1,
KLF13, SLC39A9, APBB2, SLC25A35, HAP1, NDST1, KMT2A, SHISA6, KPNA6

Set: hsa-miR-588
microRNA 588. microRNAs (miRNAs) are short (20-24 nt) non-coding RNAs that are involved in post-transcriptional regulation of gene expression in multicellular organisms by affecting both the stability and translation of mRNAs. miRNAs are transcribed by RNA polymerase II as part of capped and polyadenylated primary transcripts (pri-miRNAs) that can be either protein-coding or non-coding. The primary transcript is cleaved by the Drosha ribonuclease III enzyme to produce an approximately 70-nt stem-loop precursor miRNA (pre-miRNA), which is further cleaved by the cytoplasmic Dicer ribonuclease to generate the mature miRNA and antisense miRNA star (miRNA*) products. The mature miRNA is incorporated into a RNA-induced silencing complex (RISC), which recognizes target mRNAs through imperfect base pairing with the miRNA and most commonly results in translational inhibition or destabilization of the target mRNA. The RefSeq represents the predicted microRNA stem-loop. [provided by RefSeq, Sep 2009] (NCBI Entrez Gene Database, 693173)
Link: http://www.targetscan.org/cgi-bin/targetscan/vert_70/targetscan.cgi?mirg=hsa-miR-588
